microRNA set: NONMMUG020139
Species: Mus musculus
Database: miEAA, NPInter precursor

microRNAs (2):
mmu-mir-23a mmu-mir-23b
